Organism: Homo sapiens
Source: Harmonizome dataset CCLE Cell Line Gene Expression Profiles
Set type: cell line
Association: gene-cell line associations by differential expression of gene across cell lines
Measurement: gene expression by microarray

High expression (380):
PAPPA2, CDKL1, PAX2, SLC26A7, UNK, GAL3ST3, NMT1, PLEKHF1, WDR82, IGF2BP2-AS1, PLA2G15, CCDC43, PAQR8, SRP68, DDX41, ATOH8, RAB11FIP2, EFTUD2, NR3C2, SAP30BP, RALY, COBLL1, URI1, PVR, ZNF205,
GPX3, ROMO1, DDX24, POP4, POLR2E, RAPGEF3, SLC14A2, MRPL38, SUCLG1, RECQL5, SIRT2, SNTA1, PAPOLB, C19orf12, ZNF576, ATG13, SARS2, NOL11, TMED9, TMEM129, TSEN54, GMPPB, SLC39A8, MRPS2, SMAD6,
GABRB2, ACSBG1, KAAG1, SFMBT1, ZNF346, MRPS7, SNX1, DMAC2, RAB24, CCNE1, ZNF574, CASKIN2, SLC6A12, RASSF9, ZNRD2, TACC3, UIMC1, GALK1, SLC7A6, ENO1, LRCH2, MICU1, XRCC1, RNF144B, PDCD5,
PCYT1A, TAF10, DUSP3, NECTIN2, RGS10, PDLIM7, MTG1, VPS25, LETM1, GPATCH1, WBP2, GPAA1, AHCY, RNF181, CLASRP, ADAMTS9-AS2, PSMD12, CPNE1, TBC1D12, HACL1, SLC48A1, NELFA, DBN1, SAP25, COL26A1,
DEDD2, MAF1, LHX1, RNF168, UTRN, PTPRG, RBSN, HOMER1, PRELID1, GEMIN7, TMEM94, PKMYT1, WDR53, OLFML1, L1CAM, ZNF507, ZDHHC2, NT5DC2, SLC25A39, TRPC4AP, ANKRD33B, ACTRT3, AFF1, FILIP1L, MAP3K14,
ZNF146, ARHGEF28, WDR18, CDKL2, EIF6, CTAGE1, CYC1, UQCC1, COA3, NFKBIB, NOL6, NSD1, APRT, CDK5RAP1, SLC6A13, ADAMTS12, PYCR3, ROR2, SH3GL3, BCAM, BAP1, DYNLRB1, ULBP3, IL1R1, ITIH3,
SEMA3G, ZFP42, TRMT61A, CAMSAP1, PDHB, PEBP1, FAM193B, LRCH3, LINC00472, RPUSD3, POFUT1, ERGIC3, MYNN, CEP89, GGCX, TATDN2, KCNA5, HOXA6, RRP8, RHPN2, FKRP, KIRREL1, S100A5, MAL, CACNA2D2,
SOD3, LRPAP1, MAT2A, ZNF526, MRPS12, SEMA3F, EID2, ARL2, MRPS25, HROB, KDM4D, DDX51, FBL, CLPTM1, DYNC1LI1, GGT7, PSMC4, LGR5, ASPNAT, GRK6, MEST, RABAC1, PCCB, GAS2L3, JMJD8,
NONO, KCNQ1OT1, RASL11A, RFC5, UBAP2, RBP2, CILP, PAK4, NFRKB, EXOSC4, IGF2BP2, HAUS7, PAF1, NANOS1, GSS, NAP1L3, PMF1, GNL3, SGK2, MKRN2, MRPL17, GARRE1, GRB2, RRAS2, ECH1,
PUS3, CCL11, PAX8, SLC13A4, SDHAF1, SMCO3, EGOT, MAG, MAPRE1, TNMD, GLB1, PRSS35, SLC37A4, PSKH1, PCDHB6, TRNT1, PEPD, USP39, NHP2, POLR2I, SLC33A2, TMTC1, RPPH1, KATNB1, CDH16,
NDUFB6, SHISA3, HOXA11, TMEM115, RNF121, ZW10, MBIP, DBF4B, UBXN7, ZNF408, JAM3, DUSP16, ZNF324, ZMYM3, FERRY3, HLA-DMB, CAVIN2, KIZ, FCGBP, ARHGAP28, TUBG1, USP5, TAFA4, SAMD4B, EPB41L3,
PCBP2, TNFSF10, CWC15, SST, MROH2A, WDR59, MTARC1, WWC2, MRPL51, CCDC8, GPI, SEC62, EGFLAM, ARMH4, COLQ, RHOBTB3, ALDH1A2, ITCH, DEPDC1B, FARP1, NICOL1, FLYWCH1, GAREM1, ZNF213, SELENOK,
LSM3, IL32, PDRG1, CHST3, SPX, TLN2, NAALAD2, TMT1B, KAZN, ADORA1, RNF26, SLCO4A1, ZNF33B, CHCHD6, DNAJC7, DDIAS, PPP4R2, SHKBP1, ENPP2, TCEAL2, FXR1, PIGU, NYX, PDCD2L, SETD5,
MFHAS1, GPR143, BCAR1, TMEM177, AKT2, TROAP, POC1A, HOXA11-AS, CYP1A2, ZNF423, PLEKHG2, FGF18, COLEC12, TMEM37, ZNF214, H3C2, TNNI1, DDX28, ZBED5, LMCD1, NEK4, BMPR1A, HOXA-AS3, SIRAL1, PIERCE1,
GUCA1C, G6PC3, HOXA7, SNX12, NT5C3B, MECOM, ERBB4, SHARPIN, NEDD9, PARL, RPS6KB2, TPX2, LAPTM4B, PLBD2, EXOSC5, NAA10, PSMB1, SFXN2, JAGN1, HAUS6, TBL3, UVSSA, MAB21L3, EIF3K, LIN37,
ERC2-IT1, GBA2, PDE1A, DCDC2, EMCN

Low expression (274):
WIPI2, RBAK, HJV, AP5Z1, LOC339685, MIR7-3HG, LOC100128239, R3HDML, LINC00550, ZNF266, GOLGA1, FOXK1, NOD2, COL28A1, DUSP28, XPNPEP3, NF1, UGT1A8, TECPR1, H2BC12, THBD, XIAP, EMC10, MS4A15, NSAP11,
LINC00687, ADAMTS20, MCMDC2, TMEM80, GGPS1, MTRF1, NCR1, STYXL2, PLEKHS1, LOC100506379, SP8, DCAF10, IL10RB, TEX26-AS1, NEIL3, LOC100128751, TRIM69, ZC2HC1C, PTGR3, MYD88, TSHZ1, GCM2, SPRR2C, SERPINB10, SEPTIN7P2,
C2orf69, ANKRD30A, LOC100130705, KCNA1, JOSD1, RRH, HOXB8, ZNF441, TBATA, MMP27, LOC100128993, SLITRK2, DNALI1, ZNF493, RBCK1, MFSD6, TSSK2, KRTAP9-9, LOC100499489, FAM9A, SLC1A4, ZNF721, ZDHHC1, CARS2, TTTY10,
SOFU1, ISM1, KHDC1L, CFAP61, FGF7, RPRD1B, LILRA3, LOC100631378, REG3A, PRG4, NDRG3, FAM90A1, ABCA11P, FAM53B, CRNN, FAM227B, TIMP1, ZC3HAV1, LCN12, PSPH, MAP3K2, ZNF80, COASY, ZFAND2A, CRH,
PLEKHA3, CRX, TMEM101, CCDC140, NUP210L, ZNF197, MEX3D, ZNF597, WDR38, EHBP1L1, LOC285847, SMIM19, LOC284379, NT5C3A, MYL1, INAFM1, IDH1, LINC00293, SERF2, LOC100506675, TMEM87A, TRAV5, HSPB6, NUDCD3, AVIL,
SUCNR1, QNG1, ST7-OT4, FSCN2, ZSCAN1, IFNK, SLC22A3, TEX55, MAST2, BPIFA2, SCP2, DDX31, SH2D1B, TICAM1, ITPKB, TRIM4, KRT31, NEB, TMEM116, ZNF708, LAGE3, H2BC10, TTC22, OSBPL5, SPMIP10,
ZPBP2, CMPK1, STX12, EXOC1, KCNE1, SPINK7, KICS2, COX4I2, GFRA3, GRIN3B, RTL3, LOC100505851, AIMP1, ABCG4, RBMX2, LOC728613, DLL1, LOC100506489, LMTK2, PTCHD4, SLC67A1, TRPM7, SLC17A1, ANGPTL6, HMGCL,
H6PD, HMX2, PEX2, PRPH2, PROCA1, SIRPG, SNX13, GATAD1, DPEP2, FBLN7, HAPLN4, DRAM2, SRMS, KLHL2, ZNF625, INPP1, RNF39, PHKA1-AS1, LOC100131691, ADCYAP1R1, REEP3, RNF135, OBP2B, VSIG2, APRG1,
TAAR5, EPM2AIP1, IQCE, GIPC3, HUS1B, TFCP2, RALA, C5AR1, TMEM68, MAPK12, PRPS1L1, ZNF26, TIPRL, LHX9, ACRBP, OR2M4, PLAAT5, MAGEB1, ANKIB1, HSF5, SETD7, MSANTD1, MS4A6E, PPIA, ACVR1C,
HAMP, HERPUD2, DDB2, LOC100505878, NSRP1, RAB8A, IGHV3-72, PARP9, WDR97, BTBD9, CDIN1, IGHV4-34, CCDC152, PPBP, DNHD1, QRICH2, ERICH3, FADS2, ZMPSTE24, AMPD1, SPINK1, ZNF426, MYH13, TSSK4, OR10A5,
CFAP53, FAM110A, GYPB, ANAPC4, MMGT1, ATP1A2, SPARCL1, TAS1R2, TEP1, KLF2, SPHKAP, AKAP11, RNPEP, ENPP3, TRIB3, PARP16, TTTY5, STRIP2, MLH1, IDNK, TFAP2E, FN3K, FAM228A, TAF12

Gene set: FUOV1
